# negative regulation of late endosome to lysosome transport

Organism: Sus scrofa
Source: Gene Ontology annotations
Aspect: biological process
Evidence codes: IEA electronic annotation

Any process that stops, prevents or reduces the frequency, rate or extent of late endosome to lysosome transport.

Genes annotated directly (1):
- VPS35 (VPS35 retromer complex component): involved in, IEA

Identifier: GO:1902823
Synonyms: down regulation of late endosome to lysosome transport; down-regulation of late endosome to lysosome transport; downregulation of late endosome to lysosome transport
Parent terms: is a regulation of late endosome to lysosome transport; is a negative regulation of vacuolar transport
Regulates: negatively regulates late endosome to lysosome transport
